# otolith morphogenesis

Organism: Canis lupus familiaris
Source: Gene Ontology annotations
Aspect: biological process
Evidence codes: IBA biological aspect of ancestor; IEA electronic annotation

The process in which the anatomical structures of an otolith are generated and organized.

Genes annotated directly (3):
- LRIG1 (leucine rich repeats and immunoglobulin like domains 1): involved in, IEA
- LRIG3 (leucine rich repeats and immunoglobulin like domains 3): involved in, IEA
- TTC39C (tetratricopeptide repeat domain 39C): involved in, IBA; IEA

Further genes annotated to more specific terms (1):
- OTOP1 (otopetrin 1)

Identifier: GO:0032474
Parent terms: is a embryonic morphogenesis; part of inner ear morphogenesis; part of otolith development
Child terms with annotated genes: otolith formation (1)
